# intraciliary transport particle B (GO:0030992)

Organism: Homo sapiens
Source: miEAA, GO Annotations indirect mature

microRNAs (224):
hsa-miR-204-5p, hsa-miR-1228-3p, hsa-miR-3529-3p, hsa-miR-32-5p, hsa-miR-517c-3p, hsa-miR-186-5p, hsa-miR-5196-3p, hsa-miR-6787-3p, hsa-miR-590-3p, hsa-miR-4793-3p, hsa-miR-548ah-3p, hsa-miR-143-5p, hsa-miR-148b-3p, hsa-miR-6892-3p, hsa-miR-148a-3p, hsa-miR-6738-3p, hsa-miR-3685, hsa-miR-6514-3p, hsa-miR-607, hsa-miR-4279, hsa-miR-378g, hsa-miR-8054, hsa-miR-663a, hsa-miR-25-3p, hsa-miR-1281,
hsa-miR-1247-3p, hsa-miR-384, hsa-miR-3613-3p, hsa-miR-764, hsa-miR-6852-5p, hsa-miR-1245a, hsa-miR-2355-5p, hsa-miR-4789-3p, hsa-miR-214-5p, hsa-miR-4716-5p, hsa-miR-570-3p, hsa-miR-5693, hsa-miR-5590-3p, hsa-miR-5680, hsa-miR-6512-3p, hsa-miR-548n, hsa-miR-181a-5p, hsa-miR-6828-3p, hsa-miR-1252-3p, hsa-miR-6768-5p, hsa-miR-142-3p, hsa-miR-1915-3p, hsa-miR-2276-5p, hsa-miR-4722-3p, hsa-miR-4438,
hsa-miR-6729-5p, hsa-miR-519a-3p, hsa-miR-616-5p, hsa-miR-4508, hsa-miR-6884-3p, hsa-miR-16-5p, hsa-miR-4649-5p, hsa-miR-4330, hsa-miR-378a-5p, hsa-miR-125a-5p, hsa-miR-6813-3p, hsa-miR-4685-3p, hsa-miR-6776-5p, hsa-miR-6071, hsa-miR-3183, hsa-miR-7110-3p, hsa-miR-544a, hsa-miR-3170, hsa-miR-4287, hsa-miR-6765-3p, hsa-miR-205-5p, hsa-miR-1264, hsa-miR-3671, hsa-miR-874-5p, hsa-miR-6792-5p,
hsa-miR-8079, hsa-miR-548ar-3p, hsa-miR-548e-3p, hsa-miR-498-5p, hsa-miR-3133, hsa-miR-519b-3p, hsa-miR-4701-5p, hsa-miR-3184-3p, hsa-miR-6778-3p, hsa-miR-6787-5p, hsa-miR-8068, hsa-miR-212-5p, hsa-miR-5571-3p, hsa-miR-661, hsa-miR-6829-3p, hsa-miR-877-3p, hsa-miR-6847-3p, hsa-miR-1976, hsa-miR-4757-5p, hsa-miR-499a-3p, hsa-miR-939-3p, hsa-miR-372-5p, hsa-miR-6867-3p, hsa-miR-548az-3p, hsa-miR-548aq-3p,
hsa-miR-1260a, hsa-miR-215-5p, hsa-miR-769-5p, hsa-miR-6832-3p, hsa-miR-7856-5p, hsa-miR-6807-5p, hsa-miR-6750-3p, hsa-miR-383-5p, hsa-miR-324-3p, hsa-miR-6513-3p, hsa-miR-19b-3p, hsa-miR-2053, hsa-miR-6849-3p, hsa-miR-6749-3p, hsa-miR-490-3p, hsa-miR-6499-3p, hsa-miR-6790-3p, hsa-miR-484, hsa-miR-1305, hsa-let-7a-5p, hsa-miR-7151-3p, hsa-miR-548a-3p, hsa-miR-3155b, hsa-miR-23a-3p, hsa-miR-24-3p,
hsa-miR-3934-5p, hsa-miR-142-5p, hsa-miR-548j-3p, hsa-miR-499a-5p, hsa-miR-4797-5p, hsa-miR-6764-5p, hsa-miR-4437, hsa-miR-15b-5p, hsa-miR-4674, hsa-miR-640, hsa-miR-4511, hsa-miR-642a-5p, hsa-miR-7703, hsa-miR-7977, hsa-miR-375-3p, hsa-miR-4781-3p, hsa-miR-125a-3p, hsa-miR-5582-3p, hsa-miR-7151-5p, hsa-miR-548am-3p, hsa-miR-3189-5p, hsa-miR-548f-3p, hsa-miR-548a-5p, hsa-miR-548x-3p, hsa-miR-4743-5p,
hsa-miR-371a-5p, hsa-miR-4327, hsa-miR-4723-3p, hsa-miR-548k, hsa-miR-6845-3p, hsa-miR-6727-3p, hsa-miR-1908-5p, hsa-miR-4672, hsa-miR-548aj-3p, hsa-miR-4432, hsa-miR-15a-5p, hsa-miR-562, hsa-miR-1224-3p, hsa-miR-5186, hsa-miR-103a-3p, hsa-miR-6744-3p, hsa-miR-21-5p, hsa-miR-92b-3p, hsa-miR-6720-5p, hsa-miR-7113-3p, hsa-miR-6769b-3p, hsa-miR-153-5p, hsa-miR-23b-3p, hsa-miR-4486, hsa-miR-6811-3p,
hsa-miR-6742-3p, hsa-miR-211-5p, hsa-miR-6855-5p, hsa-miR-3155a, hsa-miR-371b-5p, hsa-miR-1244, hsa-miR-373-5p, hsa-miR-766-3p, hsa-miR-130b-3p, hsa-miR-1-3p, hsa-miR-192-5p, hsa-miR-6878-3p, hsa-miR-548av-5p, hsa-miR-3065-5p, hsa-miR-4469, hsa-miR-6791-3p, hsa-miR-4503, hsa-miR-499b-3p, hsa-miR-302c-5p, hsa-miR-4772-5p, hsa-miR-4485-5p, hsa-miR-106a-3p, hsa-miR-320e, hsa-miR-92a-3p, hsa-miR-30b-5p,
hsa-miR-195-5p, hsa-miR-340-5p, hsa-miR-8087, hsa-miR-23c, hsa-miR-1298-5p, hsa-miR-6747-3p, hsa-miR-4726-3p, hsa-miR-532-3p, hsa-miR-501-5p, hsa-miR-6890-5p, hsa-miR-197-3p, hsa-miR-130a-5p, hsa-miR-22-3p, hsa-miR-3927-5p, hsa-miR-508-5p, hsa-miR-4284, hsa-miR-744-5p, hsa-miR-335-5p, hsa-miR-6821-3p, hsa-miR-4793-5p, hsa-miR-548ae-3p, hsa-miR-1260b, hsa-miR-155-5p, hsa-miR-6840-3p
